# 17430594-table2

Organism: Homo sapiens
Source: Enrichr library GeneSigDB
Set type: gene signatures transcribed from tables of published papers
Resource: https://pubmed.ncbi.nlm.nih.gov/22110038/

Genes (51):
- AC068993.1
- AK3 (adenylate kinase 3)
- AK3L1
- ANXA11 (annexin A11)
- APCDD1 (APC down-regulated 1)
- AR (androgen receptor)
- B3GAT1 (beta-1,3-glucuronyltransferase 1)
- BASP1 (brain abundant membrane attached signal protein 1)
- BOC (BOC cell adhesion associated, oncogene regulated)
- CBX4 (chromobox 4)
- CIRBP (cold inducible RNA binding protein)
- CRYBG1 (crystallin beta-gamma domain containing 1)
- CRYL1 (crystallin lambda 1)
- DDX17 (DEAD-box helicase 17)
- EIF1AXP1 (EIF1AX pseudogene 1)
- ENTR1 (endosome associated trafficking regulator 1)
- ETHE1 (ETHE1 persulfide dioxygenase)
- FOS (Fos proto-oncogene, AP-1 transcription factor subunit)
- G3BP1 (G3BP stress granule assembly factor 1)
- GIT1 (GIT ArfGAP 1)
- GRB2 (growth factor receptor bound protein 2)
- H2AZ2 (H2A.Z variant histone 2)
- HSP90AA1 (heat shock protein 90 alpha family class A member 1)
- HSPD1 (heat shock protein family D (Hsp60) member 1)
- IBTK (inhibitor of Bruton tyrosine kinase)
- IER2 (immediate early response 2)
- JPT1 (Jupiter microtubule associated homolog 1)
- KMT2E (lysine methyltransferase 2E (inactive))
- LARP1 (La ribonucleoprotein 1, translational regulator)
- MRC2 (mannose receptor C-type 2)
- NOP53 (NOP53 ribosome biogenesis factor)
- NR4A1 (nuclear receptor subfamily 4 group A member 1)
- PABPC1 (poly(A) binding protein cytoplasmic 1)
- PBXIP1 (PBX homeobox interacting protein 1)
- POMT1 (protein O-mannosyltransferase 1)
- PYGB (glycogen phosphorylase B)
- RAB34 (RAB34, member RAS oncogene family)
- RPS27L (ribosomal protein S27 like)
- SFRP1 (secreted frizzled related protein 1)
- SNORA11 (small nucleolar RNA, H/ACA box 11)
- SNOU89
- SOD1 (superoxide dismutase 1)
- STAT6 (signal transducer and activator of transcription 6)
- TOMM20 (translocase of outer mitochondrial membrane 20)
- TUBA1B (tubulin alpha 1b)
- UGT2B15 (UDP glucuronosyltransferase family 2 member B15)
- VPS28 (VPS28 subunit of ESCRT-I)
- WAS (WASP actin nucleation promoting factor)
- WNT5B (Wnt family member 5B)
- YY1 (YY1 transcription factor)
- ZDHHC4 (zDHHC palmitoyltransferase 4)

Study: PMID:17430594
